Structure: posterior outer longitudinal muscle left
Species: Caenorhabditis elegans
Database: Alliance of Genome Resources curated wild-type expression
Description: Posterior outer longitudinal male muscle
Identifier: WBbt:0003791
Parent terms: is a outer logitudinal muscle

Genes expressed here (1):
- unc-45 (UNC-45/Cro1/She4 central domain-containing protein): (Nematoda Life Stage, in situ reporter) PMID:10648570
